# snrna processing

Organism: Homo sapiens
Source: Harmonizome dataset GO Biological Process Annotations
Set type: biological process
Association: gene-biological process associations from curated gene annotations
Measurement: association by literature curation

Any process involved in the conversion of a primary small nuclear RNA (snRNA) transcript into a mature snRNA molecule. (Gene Ontology, GO_0016180)

Genes (16):
INTS6, USB1, INTS8, INTS2, INTS4, INTS10, INTS5, INTS7, INTS1, INTS11, EXOSC3, EXOSC2, INTS3, TUT1, INTS12, INTS9

Link: http://amigo.geneontology.org/amigo/term/GO:0016180
